Organism: Homo sapiens
Source: DSigDB
Evidence: text mining of abstracts

Genes named with it (5):
- CYP2C8 (cytochrome P450 family 2 subfamily C member 8): PMID 20888792, 20503248, 22767428, 22767428, 24696463, 24696463
- VTRNA1-1 (vault RNA 1-1): PMID 22942745, 23902373, 24495556, 24454492, 23025809, 24028645
- BBS9 (Bardet-Biedl syndrome 9): PMID 24401431, 23738236, 23377650, 23418678, 23451518
- RNASEH2A (ribonuclease H2 subunit A): PMID 21246637, 21246637, 21356280, 21356280, 24454492, 23774672
- CASP3 (caspase 3): PMID 24481835, 20005289, 20503248, 20647931, 20647931, 24959718

Compound: Evodiamine
